Organism: Homo sapiens
Source: miEAA, GO Annotations indirect mature

microRNAs (140):
hsa-let-7b-5p, hsa-miR-1-3p, hsa-miR-1207-5p, hsa-miR-122-5p, hsa-miR-124-3p, hsa-miR-1264, hsa-miR-127-5p, hsa-miR-1277-5p, hsa-miR-1295b-3p, hsa-miR-1301-3p, hsa-miR-1321, hsa-miR-1470, hsa-miR-149-3p, hsa-miR-149-5p, hsa-miR-17-5p, hsa-miR-190a-3p, hsa-miR-1914-3p, hsa-miR-193b-3p, hsa-miR-203a-3p, hsa-miR-2053, hsa-miR-206, hsa-miR-2110, hsa-miR-221-3p, hsa-miR-3125, hsa-miR-3128,
hsa-miR-3161, hsa-miR-3179, hsa-miR-3184-3p, hsa-miR-3202, hsa-miR-324-5p, hsa-miR-329-3p, hsa-miR-34a-5p, hsa-miR-362-3p, hsa-miR-3622a-5p, hsa-miR-3650, hsa-miR-3652, hsa-miR-3688-3p, hsa-miR-3689a-5p, hsa-miR-3689b-5p, hsa-miR-3689e, hsa-miR-3689f, hsa-miR-369-3p, hsa-miR-3692-5p, hsa-miR-374a-5p, hsa-miR-374b-5p, hsa-miR-382-5p, hsa-miR-3914, hsa-miR-3916, hsa-miR-3924, hsa-miR-3928-3p,
hsa-miR-3928-5p, hsa-miR-3929, hsa-miR-3941, hsa-miR-409-5p, hsa-miR-410-3p, hsa-miR-4270, hsa-miR-4271, hsa-miR-431-5p, hsa-miR-4423-3p, hsa-miR-4430, hsa-miR-4441, hsa-miR-4450, hsa-miR-4455, hsa-miR-4476, hsa-miR-4478, hsa-miR-4499, hsa-miR-455-3p, hsa-miR-4639-5p, hsa-miR-4668-5p, hsa-miR-4717-3p, hsa-miR-4720-5p, hsa-miR-4725-3p, hsa-miR-4728-5p, hsa-miR-4731-5p, hsa-miR-4736,
hsa-miR-4739, hsa-miR-4751, hsa-miR-4756-5p, hsa-miR-4763-3p, hsa-miR-4772-3p, hsa-miR-4789-3p, hsa-miR-4789-5p, hsa-miR-4799-3p, hsa-miR-484, hsa-miR-485-5p, hsa-miR-486-3p, hsa-miR-489-3p, hsa-miR-491-5p, hsa-miR-5011-5p, hsa-miR-5194, hsa-miR-544a, hsa-miR-548ao-5p, hsa-miR-548ax, hsa-miR-5580-3p, hsa-miR-5582-5p, hsa-miR-5588-5p, hsa-miR-5589-3p, hsa-miR-5589-5p, hsa-miR-562, hsa-miR-5680,
hsa-miR-5692b, hsa-miR-5692c, hsa-miR-5700, hsa-miR-586, hsa-miR-596, hsa-miR-603, hsa-miR-609, hsa-miR-6124, hsa-miR-613, hsa-miR-615-3p, hsa-miR-6716-5p, hsa-miR-6731-5p, hsa-miR-6738-5p, hsa-miR-6753-5p, hsa-miR-6754-5p, hsa-miR-6760-5p, hsa-miR-6772-5p, hsa-miR-6776-5p, hsa-miR-6780b-5p, hsa-miR-6783-5p, hsa-miR-6785-5p, hsa-miR-6796-3p, hsa-miR-6805-5p, hsa-miR-6806-3p, hsa-miR-6857-5p,
hsa-miR-6859-5p, hsa-miR-6868-5p, hsa-miR-6876-5p, hsa-miR-6883-5p, hsa-miR-6887-3p, hsa-miR-7150, hsa-miR-8085, hsa-miR-8485, hsa-miR-873-3p, hsa-miR-873-5p, hsa-miR-877-3p, hsa-miR-9-5p, hsa-miR-92a-2-5p, hsa-miR-92a-3p, hsa-miR-96-5p

microRNA set: establishment of spindle localization (GO:0051293)
